Barber-Say syndrome
Homo sapiens, Rat Genome Database disease ontology annotations

A syndrome characterized by d by the association of excessive hair growth (hypertrichosis), papery thin and fragile (atrophic) skin, outward turned eyelids (ectropion) and a large mouth (macrostomia). It is that has material basis in heterozygous mutation in the TWIST2 gene on chromosome 2q37.

Identifier: DOID:0060549
Synonyms: BBRSAY; BSS; hypertrichosis, atrophic skin, ectropion, and macrostomia
Parent terms: is a syndrome; is a hypertrichosis; is a eyelid disease; is a Skin Abnormalities; is a Hypertelorism; is a Hirsutism; is a Macrostomia
Evidence codes: EXP inferred from experiment; IAGP association of genotype and phenotype

Genes annotated directly (1):
- TWIST2 (twist family bHLH transcription factor 2): EXP from CTD; IAGP from ClinVar; IAGP from OMIM; 1 more
